Organism: Homo sapiens
Source: ChEA3 tissue library, innate immunity
Content: genes co-expressed with the factor in samples of this tissue

Co-expressed genes (300):
ASXL2 EP300 TRAPPC8 PHF8 INO80 MYSM1 ATXN1L SMCR8 VPS11 ZBTB2 SPTY2D1 UBR4 KDM5C TRAPPC10 ANKHD1-EIF4EBP3 UBN1 RGL4 ZNF317 KHDC4 PDPK2P PDPK1 PDXDC2P YTHDF3 SON RAPGEF1
NUFIP2 GGA3 TSSK4 BRPF1 PCF11 TATDN2P2 SEC16A PTPRE HMGXB3 ZNF646 ARFGEF2 QRICH1 SENP3-EIF4A1 FBXO33 DENND4B DIDO1 DNM2 GPBP1L1 PAXBP1 KDM2A TRIP12 TGFBRAP1 SLC6A6 MTOR ATP6V1C1
TLN1 SIRT1 ZBTB11 ZXDC ZBTB21 USP19 CPSF7 TET3 ZZEF1 CNOT1 KRT8P46 SYNJ1 IKBKB ANKHD1 GABRR2 NOTCH2 SUPT6H ZSWIM8 PRPS1P2 LRRC37A15P FAM91A1 LGALS8 BRD2 CHUK FBXL14
RP11-958N24.1 PI4KA KLF13 STAG1 WASHC2C FOXO4 KLHL15 ACIN1 ZNF655 SMG1P2 ZBTB34 WAC IQGAP1 WDR26 PDPR CHM DHX8 MAFG ADNP2 ATG2B ZNF335 NBPF19 ADCY7 QTRT2 HNRNPA1P49
ASH1L RIC1 SH2B3 PLEKHM1P1 SMG5 IP6K1 MED12 TIRAP PPIP5K1 USP32 CREBRF NUP98 ATF1 DDX3X MAP2K7 HIC2 ARAP1 SBDSP1 CBL NUTM2D RREB1 SETX CNTF GLYR1 KHNYN
TRPM7 PAPOLA ZBTB39 DOCK2 BAHD1 MBP FLCN UBR2 C1orf116 SF3B1 INPPL1 STAT6 RNF111 PP2D1 MARK2P6 ZDHHC5 ELF1 ITGAX SEC23IP PRP4K ZNF211 WASH5P RP4-816N1.8 RP11-106M3.2 ALX3
SP1 MASP2 PTPRC ZNF384 PKD1P1 PTBP1 FBXO28 LATS2 DNHD1 SLC12A6 PPFIA1 PPP6R3 EIF4H SRRT TOPORS PTP4A2P1 MED1 TUT7 TOR1AIP1 USP36 TEP1 IL17RA OVGP1 RPRD1B RPS6KA3
HNRNPCP1 CPT1A HECA TMEM164 KATNIP OOSP1 THUMPD2 WBP11 NBPF10 GOLGA6A FAM120A SCAF11 ZBTB7B PPM1D EWSR1 RAVER1 EFCAB14 TPP2 ZNF407 SLC26A1 WDR33 DNAJC27 CTD-2666L21.1 RP11-488L18.4 PRDM4
WAPL ILRUN ZNF736 PMS2P3 NSMAF RBM19 SLC25A44 PCYT1A ASAP1 CDKL4 MAP3K2 NPLOC4 STX3 SLC25A31 TMEM127 ZCCHC2 IGF2R FAM229A ZFC3H1 TMPRSS9 AHNAK DLX2 CERS2 MRPS15P1 ZNF746
AC125232.1 CRAMP1 NOM1 NCKAP1L ITPR1 GAGE10 NEB BEND3P3 UBE3C CHST11 RPL32P3 H2BC20P WASHC5 MIGA2 RP11-61N20.3 ATP10D WDR81 WASHC2A RP11-35N6.6 OPA3 AP4E1 ATP11A SCML1 RBMS1P1 PTPRJ
DOCK8 SBNO1 TBC1D20 AP000347.2 BRPF3 AFTPH TSC1 RFX1 CPEB4 CACTIN CARD6 DAZAP2 PPRC1 NUP50 KHSRP LRP5L WASF2 TACC1 RP11-453E17.3 ATG14 SSH1 MTRR MAML1 NCOA4 ETF1
TGOLN2 MRPS31P2 PIGG RP11-2C24.5 ATP11B FNIP1 RAF1 ZNF207 SPOPL RP11-175I6.1 PDXDC1 NOP9 AGAP5 GPR75-ASB3 GPATCH8 MACROH2A1 WWP2 TMED7-TICAM2 SCAF8 MOGS MAGEB17 SUPT7L RELCH RPSAP52 CSGALNACT2

Transcription factor: ZBTB40 (zinc finger and BTB domain containing 40)
